Gene list: PMC9414743-NIHMS1797327-supplement-5.xlsx-Hugo Anti PD1 Nonresponder-Hugo antiPD1 Nonresponder Up P 05
Species: Homo sapiens
Database: Enrichr library Rummagene signatures
Study: PMC9414743
Set type: gene sets mined from supplementary tables of open-access papers
Resource: https://rummagene.com/

Labelled up (107):
CELSR2, RNF43, RAB17, RASL12, STC2, GFPT2, PRR5L, SPAG4, CILP2, CCDC74A, BTN2A3P, LYSMD2, WDR86, TRAF3IP2, CFAP61, CRYAB, SLC45A1, AJAP1, TRPC6, GPR150, PXDN, CCL7, NFIL3, SCGB3A1, COLEC12,
ALDH1L2, HOXA11, RASL11B, F3, GEM, CPE, CCDC74B, ITPRIPL1, ANGPT2, ITGA5, ARMH4, EGFL6, PLEKHB1, TMEM100, MFAP2, NMU, FBLN1, ID1, TMEM204, H1-0, CDH1, HHATL, FLT1, DNM1, HES7,
MMP2, APOM, SH3RF3, MARCHF3, JAM2, HOGA1, ADAMTS12, CYP39A1, FABP3, TAC4, TSHZ3, BTN2A2, FBN2, ZNF219, PKDCC, BTN2A1, OLIG1, FOXC2, HTRA3, PPP1R14A, DCSTAMP, ADGRF5, GRAMD2B, IRX1, F2RL3,
RAB31, ANO1, IL10, LAYN, CLMP, MXRA8, MMRN1, RAB3IP, SLC16A3, GPR84, DKK3, MRC2, EDIL3, CCN4, NXPH3, AXL, EBF4, PAM, FBLN2, USP2, CDR2L, DISP2, CRLF1, HSPB2, CYS1,
GPC3, MEX3B, GJA5, SHISAL1, HEYL, SAMD11, KCNE4
